# Caaapp

Organism: Caenorhabditis elegans
Source: WormBase anatomy annotations

embryonic cell

Genes expressed here (5):
- pal-1 (Homeobox protein pal-1): WBPaper00004499
- lat-1 (Latrophilin-like protein 1): WBPaper00041503
- hcp-3 (Histone H3-like centromeric protein hcp-3): uncertain, WBPaper00005281
- ten-1 (EGF-like domain-containing protein;Teneurin-1;Tox-GHH domain-containing protein): WBPaper00041503
- elt-3 (Transcription factor elt-3): WBPaper00003515 | enriched, WBPaper00061340

Genes expressed here: WBPaper00040986 (11):
- nhr-23 (Nuclear hormone receptor family member nhr-23)
- swsn-7 (ARID domain-containing protein;SWI/SNF chromatin remodeling complex subunit swsn-7)
- eor-1 (C2H2-type domain-containing protein;Zinc finger protein)
- nhr-69 (Nuclear hormone receptor family member nhr-69)
- myrf-2 (Myelin regulatory factor homolog 2, N-terminal)
- R144.3 (C2H2-type domain-containing protein)
- mab-5 (Homeobox protein mab-5)
- elt-6 (Transcription factor elt-6)
- nhr-68 (NR LBD domain-containing protein;Nuclear hormone receptor family member nhr-68)
- rbm-26 (C3H1-type domain-containing protein;RRM domain-containing protein)
- lin-26 (Transcription factor lin-26)

Genes expressed here: enriched, WBPaper00061340 (299):
aagr-4 aass-1 acbp-3 acn-1 aco-1 acox-1.1 acs-5 acsd-1 ahcy-1 aldo-2 alh-10 alh-9 amdh-1 argn-1 B0205.4 B0365.9 B0393.5 B0410.3 best-3 bus-18 C05C8.7 C06C3.4 C06E7.88 C15A11.7 C17C3.1
C24B5.4 C26B9.3 C26F1.1 C27D8.2 C27D8.3 C29E4.15 C31C9.7 C31H2.4 C35E7.10 C39D10.8 C44C1.1 C44E12.1 C47E12.13 C48E7.1 C49F5.13 C51E3.6 cal-5 cat-4 cbl-1 ceeh-1 cest-24 chpf-2 cht-1 chw-1 cima-1
cki-2 clec-1 clec-196 col-121 col-176 col-43 col-76 cpg-20 cpg-24 cpg-8 cpin-1 cutl-2 cyn-6 cyp-13A10 cyp-13B1 cyp-13B2 cyp-29A4 cyp-34A1 cysl-2 D1005.2 D1014.2 D2023.1 dbd-2 dcar-1 dct-6
ddx-19 dhp-1 dhs-21 dhs-27 dhs-28 dhs-4 dhs-8 dmsr-13 dpy-10 dpy-11 dpy-14 dpy-17 dpy-2 dpy-3 dpy-7 dsl-3 dsl-6 E04F6.6 F11A5.9 F11E6.4 F11E6.9 F15B9.8 F16B4.4 F31C3.6 F32H2.6
F32H5.3 F37A4.4 F37C4.4 F41C3.2 F41E6.5 F41E7.2 F45D3.3 F45D3.4 F45E1.4 F45E10.2 F46F11.7 F46G11.6 F48F7.3 F53B3.5 F55C9.3 F55C9.5 F57B9.1 F58H10.1 F59C6.16 F59D6.1 fah-1 far-3 far-5 fasn-1 fbn-1
fbxa-42 fbxa-46 fkb-3 frpr-7 gly-6 gmap-1 gpdh-1 gpdh-2 grsp-3 gst-19 gst-20 gst-42 gtnt-2 gtnt-51 H40L08.2 H41C03.1 haao-1 hch-1 hecw-1 hgo-1 hpd-1 hxk-1 idh-1 ifa-3 igdb-3
ins-34 K01A2.5 K02E10.4 K09G1.1 K10D3.6 kynu-1 lact-5 lam-3 let-4 let-653 lfe-2 lips-10 lrp-1 mab-21 maoc-1 mca-1 mfsc-1 mlt-11 mlt-2 mlt-3 mlt-8 mtre-1 nab-1 nac-1 nac-2
nekl-2 nhr-14 nhr-147 nhr-178 nhr-208 nhr-43 nhr-57 nhr-62 nhr-97 nhx-1 nhx-3 nit-1 nlp-29 nlp-31 nlp-33 nnt-1 noah-1 noah-2 nsph-1.2 odc-1 pah-1 pcbd-1 pdi-2 pgph-2 pgph-3
phdh-1 pmp-2 pmt-1 pmt-2 prx-5 ptr-1 ptr-23 ptr-25 pyk-2 qdpr-1 R01H10.4 R05D3.9 R08E5.1 R11F4.1 R148.5 ras-2 rhr-2 rhy-1 rips-1 rmd-2 rml-3 rml-4 rml-5 sams-1 slc-25A29
sma-1 spe-27 sqrd-1 sqt-3 srb-19 sre-16 sri-40 srlf-1 srm-1 sru-20 swm-1 sym-1 T01D1.8 T04F3.1 T09A5.4 T14B4.5 T19B10.5 T19C4.1 T22B7.3 T24C12.3 T25B9.1 T27D12.6 T28C6.8 taap-1 tag-10
tatn-1 tbx-8 tdo-2 ttc-36 ttr-18 ttr-2 ttr-20 ttr-3 txdc-12.1 txdc-12.2 txt-5 ugt-58 ugt-60 ugt-61 upp-1 vab-19 VC5.2 ven-1 W10C8.5 wrt-10 Y102A11A.5 Y105C5B.9 Y110A2AL.4 Y15E3A.4 Y22D7AL.9
Y23H5B.8 Y37A1A.2 Y37E3.30 Y38H8A.1 Y41D4B.6 Y45F10B.59 Y47G6A.21 Y54E10A.17 Y54E5A.8 Y55B1BL.1 Y57G11C.31 Y58A7A.2 Y62E10A.19 Y71F9B.9 Y77E11A.23 Y9C9A.5 ZC449.2 ZK1307.1 ZK185.3 ZK380.5 ZK402.3 ZK550.6 ZK632.4 ZK669.2

Identifier: WBbt:0006521
Parent terms: is a embryonic cell
